# growth cone

Organism: Homo sapiens
Source: miEAA, miRPathDB GO Cellular component mature

microRNAs (7):
hsa-miR-222-3p, hsa-miR-615-3p, hsa-miR-1-3p, hsa-miR-9-5p, hsa-miR-5192, hsa-miR-133b, hsa-miR-21-5p
